# T2D OR PROSTATE CANCER (PLEIOTROPY)

Organism: Homo sapiens
Source: Enrichr library GWAS Catalog 2025
Set type: genes mapped to variants associated with a trait
Resource: https://www.ebi.ac.uk/gwas

Genes (34):
ITGA1, PPARG, ZNF512, HAUS6, GRHL1, SLC22A2, TNRC6B, ZNF236, OSBPL7, EEFSEC, RAPSN, BCL2L11, EMSY, LDAH, AKAP6, ZBTB38, NUDT5, RFX6, CDKAL1, JAZF1, LMTK2, SREBF1, UBAP2, AP3S2, RGS17,
UBE2E2, CEP68, THADA, GIP, MBNL1, DPY19L4, ARFRP1, SIDT1, KNL1
